Experiment (factor, cell type, genome): TCF12 A549 HG19
Species: Homo sapiens
Database: ChEA3, ENCODE ChIP-seq library
Content: genes bound by the factor in one ENCODE ChIP-seq experiment

Putative targets (1012):
AAGAB, AARS1, AARS2, AATF, ABCA17P, ABCF2, ABRAXAS2, ABT1, ACAD10, ACBD3, ACSF3, ACTR2, ACTR6, ADAT1, ADAT2, AGK, ALG1, ALG10, ALG10B, ALG14, ALKBH2, ALKBH3, AMDHD2, AMN1, ANAPC7,
ANGEL1, ANKFY1, ANKMY2, ANKRD13C, ANKRD13C-DT, ANKRD16, ANKRD46, ANKZF1, AP4B1, AP4E1, APBA3, APBB3, APEX1, API5, APPBP2, ARF4, ARFGAP2, ARFGAP3, ARHGAP24, ARIH2, ARL1, ARL6IP1, ARL8B, ARMC1, ARMC7,
ARNT, ARPC1A, ARRDC3, ASAH2B, ASB3, ASH2L, ASPSCR1, ASXL2, ATAD2B, ATAD5, ATG16L1, ATG4B, ATP5IF1, ATP5MF, ATP5MF-PTCD1, ATP5MK, ATP6V1C1, ATP6V1G1, ATPAF2, ATR, B4GALT7, B9D2, BAIAP2, BBS1, BBS10,
BBS4, BCLAF1, BET1, BFAR, BIRC3, BMS1P4, BNIP2, BOLA3-DT, BPGM, BRD3OS, BRF2, BRMS1, BRPF1, BTD, BUB1, BUD13, BUD23, BZW1, C1QL4, C2CD5, CALCOCO1, CALM1, CAMLG, CAPNS1, CARD8,
CASC3, CBLL1, CCAR1, CCAR2, CCDC191, CCDC34, CCDC40, CCDC43, CCDC71, CCDC77, CCDC86, CCNC, CCT3, CCT5, CD109, CD46, CD55, CD68, CDC123, CDC26, CDC42, CDC42SE1, CDC6, CDCA2, CDCA5,
CDCA7L, CDK1, CDK11A, CDK11B, CDK12, CDK20, CDK5RAP3, CDKL3, CEBPZ, CENPP, CENPU, CEP120, CHCHD5, CHCHD7, CHD8, CHMP6, CHURC1, CHURC1-FNTB, CIAO1, CIAPIN1, CKLF, CKLF-CMTM1, CLCN6, CLCN7, CLIC3,
CLNS1A, CLTA, CNOT10, CNOT4, CNST, COA3, COA4, COA5, COG2, COG8, COMMD1, COMMD2, COMMD4, COMMD9, COPS2, COPS4, COPS6, COPS7B, COPS9, COQ10A, COQ4, COX10, COX16, COX5B, COX8A,
CPSF1, CRBN, CREB3, CS, CSNK1G1, CSNK2A1, CSTF3, CTNNB1, CUL2, CUL4A, CWC25, CYCS, DAGLB, DBF4B, DBI, DBNL, DCAF6, DCDC1, DCP1A, DCXR, DDX18, DDX19A, DDX21, DDX46, DDX47,
DDX55, DDX59, DDX6, DENR, DET1, DFFA, DHX34, DHX40, DHX8, DIMT1, DIS3L2, DLST, DMAC2, DMAP1, DNAH14, DNAJA1, DNAJA3, DNAJC11, DNAJC2, DNAJC24, DNAJC25, DNAJC25-GNG10, DNAJC9, DNLZ, DPH3,
DPH5, DPH7, DPM1, DPY19L4, DPY30, DRAM1, DRAP1, DUSP23, DYNLT2, DZANK1, EARS2, ECD, ECI1, EDC4, EDF1, EEF1A1, EEF1AKMT2, EEF1G, EEF2K, EHD3, EIF2B1, EIF2B3, EIF3E, EIF3K, EIF3M,
EIF4A2, EIF4A3, EIF4E2, ELOVL6, EMC1, EMC3, EME1, ENOPH1, ENTREP3, EOMES, EPG5, ERI1, ERI2, ERLIN2, ESCO1, ESYT2, ETF1, ETFA, EWSR1, EXD3, EXO5, EXOSC3, EXOSC6, FABP5P3, FAHD1,
FAM149B1, FAM43A, FAN1, FANCD2, FASTK, FASTKD4, FAU, FBF1, FBXO17, FBXO31, FBXO4, FBXO5, FBXW2, FBXW5, FBXW9, FEM1B, FGA, FITM2, FKBP15, FKBP3, FNIP1, FNTA, FRMD8, FTO, GAK,
GANAB, GAPVD1, GARS1, GATC, GBA1LP, GCC1, GCLC, GDI2, GEMIN4, GEMIN5, GEMIN7, GFM1, GFM2, GFUS, GINS1, GLOD4, GNAL, GNL3, GNPTG, GNS, GON4L, GOSR1, GOSR2, GPAM, GPATCH3,
GPATCH4, GPATCH8, GPN3, GPS2, GRPEL2, GSTCD, GTF2A1, GTF2B, GTF2H3, GTPBP4, GTPBP8, H2AC20, H3-3A, H4C8, H4C9, HAGH, HAP1, HARS2, HASPIN, HAX1, HCFC2, HEATR1, HIBADH, HIGD2A, HIGD2B,
HMBOX1, HMG20A, HMGCL, HNRNPA1L2, HNRNPH3, HOXD8, HPS3, HS1BP3, HSD3B7, HSDL2, HSF2BP, IDH3G, IDI1, IFT38, IFT56, IGHMBP2, IKBKG, IKZF5, IL11, IL4I1, ING4, INO80B, INO80B-WBP1, INTS1, INTS10,
INTS12, INTS5, INTS6, INVS, IPO11, IPO13, IREB2, IRF9, IRGQ, ITPR1, IVNS1ABP, JPX, JRK, KCNH4, KCTD18, KDM5B, KIF16B, KIF18B, KLHDC4, KLHL20, KPNA2, KRR1, KRTCAP2, KYAT1, LARS1,
LENG1, LENG8, LETM1, LHX2, LIAS, LIN7C, LIPT1, LMTK2, LONP2, LPP, LRCH3, LRRC41, LRRC49, LRRC8A, LUC7L3, LYSMD1, M6PR, MAGOH, MAGOHB, MAP2K5, MAP3K7, MAPK1IP1L, MARCHF7, MARK3, MARS1,
MARS2, MCM2, MCM6, MCM8, MCU, MDH1, MED18, MED23, MED31, MED4, METTL1, METTL18, METTL2A, METTL2B, MFSD1, MGST3, MIR1539, MIR3188, MIR31HG, MIR4707, MIRLET7BHG, MLLT11, MLX, MNAT1, MPI,
MRM3, MRPL11, MRPL16, MRPL20, MRPL21, MRPL22, MRPL24, MRPL27, MRPL28, MRPL30, MRPL34, MRPL38, MRPL42, MRPL44, MRPL45, MRPL45P2, MRPL48, MRPL49, MRPL58, MRPL9, MRPS12, MRPS14, MRPS15, MRPS27, MRPS31,
MRTFA, MRTO4, MSH2, MTAP, MTERF1, MTF2, MTMR9, MUL1, NAA20, NAGPA, NAPA, NCAPH2, NCOA3, NCOR1, NCSTN, NDUFA12, NDUFAB1, NDUFAF1, NDUFB7, NDUFB8, NDUFV1, NECAP1, NEK9, NEURL2, NFE2L2,
NGRN, NHLRC2, NHP2, NIPBL, NKAPP1, NME1, NME1-NME2, NOC3L, NOC4L, NOL10, NOL11, NOL7, NOL9, NOLC1, NOP10, NOP53, NPM3, NR1H2, NR6A1, NSA2, NSL1, NSMCE2, NSUN5, NSUN6, NUDCD3,
NUDT9, NUF2, NUP107, NUP133, NUP43, NUP54, NUP88, NUTF2, NXT1, OAZ1, OAZ2, OGFOD1, OGG1, OGT, OPA1, ORC5, ORMDL1, ORMDL3, OSBPL7, OSGEP, OSMR, OST4, OVCA2, PAFAH2, PANK3,
PARK7, PARL, PART1, PBK, PBRM1, PC, PCIF1, PDCD2L, PDE4A, PDIA5, PDLIM5, PDXDC1, PEBP1, PEMT, PEPD, PEX1, PEX12, PEX3, PGAM5, PGGT1B, PGS1, PHF23, PIGC, PIGL, PINX1,
PIP5K1A, PLEKHM3, PLPP3, PMPCA, PMVK, PNN, PNPO, POGZ, POLD1, POLD3, POLE4, POLG2, POLR1F, POLR1H, POLR2J4, POLR3A, POP5, PPFIBP1, PPIE, PPIL3, PPM1G, PPP1R3C, PPP1R8, PPP2CB, PPP5C,
PRECSIT, PRELID2, PREPL, PRKRIP1, PRMT1, PRMT3, PRMT7, PRPF31, PRPF4, PRPF6, PSMA6, PSMB4, PSMB6, PSMB7, PSMC5, PSMD3, PSMD4, PSMD5, PSMD6, PSMD7, PSME3, PSMG3, PSMG3-AS1, PSMG4, PTCD2,
PTDSS2, PTRH2, PYCR2, PYGO2, QTRT1, QTRT2, R3HCC1, RAB10, RAB14, RAB5A, RAB5B, RAB5C, RABEPK, RAD18, RAF1, RANBP10, RANBP2, RARS1, RBL1, RBM18, RBM25, RBM28, RBM34, RBM39, RBM45,
RDH14, REPIN1, REXO4, RFWD3, RFXANK, RGS2, RHBDD1, RHBDD2, RHBDD3, RHOT2, RIBC2, RIF1, RIN1, RMND1, RNASEH1, RNASEH1-DT, RNASEK, RNF121, RNF139, RNF168, RNF216, RNF32, RNF34, RNU11, RNU12,
RPA2, RPIA, RPL18, RPL26, RPL3, RPL30, RPL37, RPL4, RPL41, RPL7A, RPL9, RPN2, RPS26, RPS27, RPS28, RPS3A, RPS6, RPS6KB2, RPS6KC1, RPS7, RPS8, RRAGA, RRM1, RRP15, RSBN1,
RSL1D1, RSRC2, RWDD1, SAAL1, SAP30BP, SAR1B, SASS6, SCAND2P, SCO1, SCYL3, SDAD1, SDF2, SDSL, SEC11A, SEC13, SEC14L1, SECISBP2, SELENOW, SEPHS2, SERP1, SETDB1, SF3A3, SF3B2, SFPQ, SGSM3,
SHARPIN, SHKBP1, SHPK, SIRT4, SKP2, SLC12A2-DT, SLC19A2, SLC25A16, SLC25A37, SLC25A53, SLC30A6, SLC35A3, SLC37A3, SLC45A4, SLC52A2, SLC5A6, SLC7A5, SLC7A6OS, SMARCAL1, SMARCD1, SMC1B, SMC5, SMG6, SNF8, SNHG11,
SNHG20, SNHG5, SNRNP200, SNRNP27, SNRPA1, SNRPB2, SNRPG, SNX1, SP2, SPAG16, SPAST, SPATA24, SPATS2, SPEF1, SPG7, SPIN4, SPRED2, SPRY4, SPRYD4, SREK1IP1, SRFBP1, SRP19, SRP68, SRP9, SRRM3,
SSB, SSRP1, STARD3NL, STAT1, STAT2, STRADA, STRADB, STX18-AS1, SUMF2, SUPT6H, SURF6, SWT1, SYCE2, SYNM, SYNRG, SYS1, SYS1-DBNDD2, TACO1, TAF12, TAF2, TAF5, TAF7, TAMM41, TARDBP, TATDN3,
TBC1D12, TBC1D14, TBC1D15, TBC1D19, TBC1D2, TBCD, TBCE, TCERG1, TCHP, TDG, TEX10, TEX22, TFAM, TGFBR2, THADA, THAP2, THAP5, THRAP3, THSD1P1, THUMPD1, THUMPD3, TIMM17A, TIMMDC1, TINF2, TIPIN,
TK1, TLN1, TM4SF1, TM9SF1, TMEM106B, TMEM147, TMEM175, TMEM39A, TMEM60, TMEM65, TMEM97, TMUB2, TOMM22, TOMM5, TOMM6, TOP3B, TOR1A, TOX4, TPT1, TRAF6, TRIAP1, TRIM56, TRIM65, TRIP11, TRIP4,
TRMT1, TRMT112, TRMT2A, TRMT6, TRMT61B, TSC22D4, TSEN15, TSEN2, TSLIG3A, TSLIG3C, TTC14, TTC27, TTC4, TTC5, TTI1, TUBG2, TUBGCP6, TUT1, TUT7, TXNL1, U2SURP, UBASH3B, UBB, UBE2J2, UBE2L3,
UBE2V2, UBLCP1, UBR2, UBXN1, UBXN8, UCHL5, UCK1, UCKL1, UFSP1, ULK4, UNC50, UNK, UPP1, UQCRQ, USE1, UTP11, UTP25, UTP3, UTP6, VCPKMT, VGF, VIM, VIRMA, VMP1, VPS13B,
VPS25, VPS28, VPS29, VPS33A, VPS50, VPS72, VSIG10, VTA1, VTI1A, VTRNA1-2, VTRNA1-3, VWA8, WAC, WARS1, WASHC2C, WASHC5, WDFY1, WDPCP, WDR24, WDR25, WDR31, WDR35, WDR48, WDR53, WDR83OS,
XPC, XRCC5, XRN1, XTBD1, YIPF2, YIPF4, ZBED11, ZBED5, ZBTB4, ZBTB40, ZBTB45, ZBTB6, ZC3H3, ZC3HC1, ZCCHC4, ZDHHC16, ZFAND2B, ZFC3H1, ZFP14, ZFP37, ZMAT2, ZNF140, ZNF142, ZNF169, ZNF174,
ZNF202, ZNF205, ZNF211, ZNF212, ZNF221, ZNF224, ZNF225, ZNF226, ZNF23, ZNF230, ZNF252P, ZNF26, ZNF271P, ZNF280D, ZNF282, ZNF285, ZNF286B, ZNF331, ZNF350, ZNF354A, ZNF354B, ZNF391, ZNF394, ZNF398, ZNF408,
ZNF416, ZNF446, ZNF45, ZNF461, ZNF500, ZNF512, ZNF526, ZNF544, ZNF566, ZNF573, ZNF580, ZNF582, ZNF595, ZNF605, ZNF614, ZNF621, ZNF669, ZNF671, ZNF689, ZNF707, ZNF718, ZNF76, ZNF767P, ZNF770, ZNF773,
ZNF783, ZNF787, ZNF789, ZNF8, ZNF805, ZNF843, ZNF846, ZSCAN12, ZSCAN2, ZSCAN21, ZSCAN30, ZSCAN9
